Gene set: endonuclease activity (GO:0004519)
Species: Caenorhabditis elegans
Database: WormEnrichr library Coexpression Predicted GO Molecular Function 2018
Set type: genes predicted for the term from their co-expression with genes already linked to it

Genes (160):
dkc-1, usp28, byn-1, B0207.6, rpb-3, timm-23, dscc-1, iars-1, eri-1, tif-1A, zyg-9, elpc-4, pole-1, drp-1, F52C6.3, nobh-1, F55A11.4, F52C12.6, met-2, cps-6, npp-10, mtr-4, parn-1, Y67H2A.7, drh-3,
toe-1, let-716, tbck-1, eif-2Bepsilon, tbcd-1, ythc-2, riok-3, K02F3.12, acl-11, ZK1127.5, rpoa-12, rfl-1, eif-2A, exos-3, tut-2, Y41C4A.9, F45G2.9, C04F5.8, alkb-8, msh-2, fan-1, hira-1, ddb-1, tgt-1, apc-1,
nmrk-1, vps-51, gtf-2H1, wrn-1, ehbp-1, elpc-3, aos-1, vps-16, phka-1, him-3, smg-7, mre-11, rrf-3, msh-5, rpc-1, cep-1, nst-1, scc-1, pgap-1, elpc-1, vars-1, him-1, tbg-1, mtm-1, F46F11.1,
gmps-1, xpa-1, ego-1, rde-1, helq-1, tim-1, rbd-1, rcq-5, figl-1, polq-1, rars-1, Y54E10A.11, gtf-2H3, ubr-4, parg-1, pgs-1, ZK973.1, mdt-20, F08F8.7, W09C3.4, T16G12.6, pigo-1, mct-5, pink-1, F25B4.7,
C17G10.1, msh-6, bmk-1, got-2.1, R74.7, F44G4.1, nol-9, F52B5.2, F44B9.8, aap-1, atgp-2, erl-1, hmgr-1, mrps-11, rad-50, cku-70, gop-1, mut-7, ima-1, dhhc-3, iars-2, marc-6, aph-1, teg-4, nfi-1,
F56D2.2, cua-1, exos-9, mtk-1, pik-1, Y53C12B.1, aak-1, rtel-1, ggtb-1, fzo-1, tag-151, E02H1.1, imp-3, mogs-1, cyk-3, atl-1, lars-1, ocrl-1, clk-2, sir-2.4, glh-3, sart-3, ced-7, dpt-1, fbxl-3,
ate-1, gly-14, fdps-1, eif-3.G, algn-2, nmat-2, rpoa-2, usp-46, dhod-1, dcr-1
